# positive regulation of deadenylation-independent decapping of nuclear-transcribed mRNA (GO:1901835)

Organism: Homo sapiens
Source: miEAA, GO Annotations indirect mature

microRNAs (53):
hsa-miR-1207-5p, hsa-miR-126-5p, hsa-miR-1275, hsa-miR-1299, hsa-miR-155-5p, hsa-miR-17-3p, hsa-miR-27a-3p, hsa-miR-27b-3p, hsa-miR-29a-3p, hsa-miR-3152-5p, hsa-miR-3175, hsa-miR-346, hsa-miR-4317, hsa-miR-4447, hsa-miR-4472, hsa-miR-4481, hsa-miR-4493, hsa-miR-4524a-3p, hsa-miR-4525, hsa-miR-4665-5p, hsa-miR-4723-5p, hsa-miR-4745-5p, hsa-miR-4763-3p, hsa-miR-4782-5p, hsa-miR-4795-3p,
hsa-miR-5010-5p, hsa-miR-513a-5p, hsa-miR-516b-5p, hsa-miR-569, hsa-miR-5698, hsa-miR-5700, hsa-miR-5706, hsa-miR-586, hsa-miR-605-3p, hsa-miR-6077, hsa-miR-6126, hsa-miR-6134, hsa-miR-625-5p, hsa-miR-6721-5p, hsa-miR-6731-5p, hsa-miR-6778-3p, hsa-miR-6791-3p, hsa-miR-6793-5p, hsa-miR-6798-5p, hsa-miR-6829-3p, hsa-miR-6836-3p, hsa-miR-6853-3p, hsa-miR-6870-5p, hsa-miR-6888-5p, hsa-miR-7111-5p,
hsa-miR-8085, hsa-miR-92a-2-5p, hsa-miR-9500
